Organism: Rattus norvegicus
Source: Gene Ontology annotations
Aspect: biological process
Evidence codes: IDA direct assay; IEA electronic annotation; ISO sequence orthology

Genes annotated directly (3):
- Acp2 (acid phosphatase 2, lysosomal): involved in, IDA PMID:7827101
- Tlr7 (toll-like receptor 7): involved in, IEA; ISO
- Ren (renin): involved in, IDA PMID:9671794

Further genes annotated to more specific terms (8):
- Hcn4 (hyperpolarization activated cyclic nucleotide-gated potassium channel 4)
- Hcn2 (hyperpolarization activated cyclic nucleotide gated potassium and sodium channel 2)
- Pde3a (phosphodiesterase 3A)
- Serpine1 (serpin family E member 1)
- Rapgef2 (Rap guanine nucleotide exchange factor 2)
- Npr2 (natriuretic peptide receptor 2)
- Pde2a (phosphodiesterase 2A)
- Slc6a4 (solute carrier family 6 member 4)

GO term: response to cGMP
Any process that results in a change in state or activity of a cell or an organism (in terms of movement, secretion, enzyme production, gene expression, etc.) as a result of a cGMP (cyclic GMP, guanosine 3',5'-cyclophosphate) stimulus.
Identifier: GO:0070305
Synonyms: response to 3',5' cGMP; response to 3',5'-cGMP; response to cyclic GMP; response to guanosine 3',5'-cyclophosphate
Parent terms: is a response to purine-containing compound; is a response to organophosphorus; is a response to oxygen-containing compound
Child terms with annotated genes: cellular response to cGMP (8)
